microRNA set: UAP1L1
Species: Homo sapiens
Database: miEAA, NPInter mature

microRNAs (6):
hsa-miR-2116-3p, hsa-miR-2861, hsa-miR-513b-5p, hsa-miR-548c-3p, hsa-miR-29b-2-5p, hsa-miR-9-3p
